Organism: Canis lupus familiaris
Source: Gene Ontology annotations
Aspect: biological process
Evidence codes: IEA electronic annotation

Genes annotated directly (1):
- AP3D1 (adaptor related protein complex 3 subunit delta 1): involved in, IEA

GO term: synaptic vesicle budding from endosome
Budding of synaptic vesicles during the formation of constitutive recycling vesicles from early endosomes.
Identifier: GO:0016182
Synonyms: synaptic vesicle budding involved in synaptic vesicle exocytosis
Parent terms: is a intracellular transport; is a synaptic vesicle budding; is a vesicle-mediated transport in synapse; part of synaptic vesicle recycling via endosome
